pancreatic ductal carcinoma
Caenorhabditis elegans, Alliance of Genome Resources disease annotations

A pancreatic carcinoma located in the pancreatic duct.

Identifier: DOID:3587
Synonyms: ductal carcinoma of the pancreas; duct cell carcinoma of the pancreas; malignant neoplasm of duct of Wirsung; Pancreas Duct-Cell Carcinoma; Pancreas Duct-Cell Carcinomas; pancreatic ductal carcinomas
Parent terms: is a pancreatic carcinoma; is a Ductal Carcinoma
Child terms with annotated genes: pancreatic ductal adenocarcinoma (28)
Evidence codes: IEA electronic annotation

Associated genes (65):
- acn-1 (Inactive angiotensin-converting enzyme-related protein): marker via orthology, IEA based on ACE (Hsa), ACE2 (Hsa)
- adm-2 (Disintegrin and metalloproteinase domain-containing protein adm-2): marker via orthology, IEA based on ADAM8 (Hsa), ADAM9 (Hsa)
- agt-1 (Methylated-DNA--protein-cysteine methyltransferase): implicated via orthology, IEA based on MGMT (Hsa) | marker via orthology, IEA based on MGMT (Hsa)
- cdk-4 (Cyclin-dependent kinase 4 homolog): implicated via orthology, IEA based on CDK6 (Hsa)
- cec-1 (Chromo domain-containing protein cec-1): marker via orthology, IEA based on CBX7 (Hsa)
- cki-2 (Cyclin-dependent kinase inhibitor domain-containing protein): marker via orthology, IEA based on CDKN1A (Hsa)
- ckr-1 (G-protein coupled receptors family 1 profile domain-containing protein): marker via orthology, IEA based on CCKAR (Hsa)
- ckr-2 (G-protein coupled receptors family 1 profile domain-containing protein): marker via orthology, IEA based on CCKAR (Hsa), CCKBR (Hsa)
- cnp-2 (Calcineurin-interacting protein 2): implicated via orthology, IEA based on MUC1 (Hsa) | marker via orthology, IEA based on MUC1 (Hsa)
- crt-1 (Calreticulin): marker via orthology, IEA based on CALR (Hsa)
- cyd-1 (G1/S-specific cyclin-D): marker via orthology, IEA based on CCND1 (Hsa)
- daf-2 (Insulin-like receptor subunit beta;Protein kinase domain-containing protein;receptor protein-tyrosine kinase): marker via orthology, IEA based on IGF1R (Hsa)
- daf-4 (Cell surface receptor daf-4;Serine/threonine-protein kinase receptor;receptor protein serine/threonine kinase): marker via orthology, IEA based on TGFBR2 (Hsa)
- F11E6.8 (Protein kinase domain-containing protein;Serine-threonine/tyrosine-protein kinase catalytic domain-containing protein): marker via orthology, IEA based on MET (Hsa)
- F56A4.3 (GST N-terminal domain-containing protein): implicated via orthology, IEA based on GSTP1 (Hsa) | marker via orthology, IEA based on GSTP1 (Hsa)
- F56A4.4 (GST N-terminal domain-containing protein): implicated via orthology, IEA based on GSTP1 (Hsa) | marker via orthology, IEA based on GSTP1 (Hsa)
- gst-1 (Glutathione S-transferase P): implicated via orthology, IEA based on GSTP1 (Hsa) | marker via orthology, IEA based on GSTP1 (Hsa)
- gst-10 (Glutathione S-transferase P 10;glutathione transferase): marker via orthology, IEA based on GSTP1 (Hsa) | implicated via orthology, IEA based on GSTP1 (Hsa)
- gst-23 (Glutathione S-transferase): implicated via orthology, IEA based on GSTP1 (Hsa) | marker via orthology, IEA based on GSTP1 (Hsa)
- gst-25 (Glutathione S-transferase): implicated via orthology, IEA based on GSTP1 (Hsa) | marker via orthology, IEA based on GSTP1 (Hsa)
- gst-41 (glutathione transferase): implicated via orthology, IEA based on GSTP1 (Hsa) | marker via orthology, IEA based on GSTP1 (Hsa)
- hda-1 (Histone deacetylase 1): marker via orthology, IEA based on HDAC1 (Hsa)
- hda-3 (Histone deacetylase): marker via orthology, IEA based on HDAC1 (Hsa)
- ifd-2 (Intermediate filament protein ifd-2): marker via orthology, IEA based on KRT7 (Hsa)
- jhdm-1 (JmjC domain-containing histone demethylation protein 1): marker via orthology, IEA based on KDM2B (Hsa)
- K03B8.6 (uncharacterized protein): marker via orthology, IEA based on MMP9 (Hsa)
- lad-2 (Ig-like domain-containing protein;Neuroglian): marker via orthology, IEA based on L1CAM (Hsa)
- let-756 (Protein let-756): marker via orthology, IEA based on FGF2 (Hsa)
- mcm-7 (DNA replication licensing factor MCM7): marker via orthology, IEA based on MCM7 (Hsa)
- mpk-1 (Mitogen-activated protein kinase mpk-1): implicated via orthology, IEA based on MAPK3 (Hsa)
- ndk-1 (Nucleoside diphosphate kinase): marker via orthology, IEA based on NME1 (Hsa)
- nex-2 (Annexin): marker via orthology, IEA based on ANXA5 (Hsa), ANXA8 (Hsa)
- nhr-116 (Nuclear receptor): marker via orthology, IEA based on RXRA (Hsa)
- nhr-129 (Nuclear Hormone Receptor family): marker via orthology, IEA based on RXRA (Hsa)
- nhr-136 (Nuclear hormone receptor family member nhr-136;Nuclear receptor domain-containing protein): marker via orthology, IEA based on RXRA (Hsa)
- nhr-141 (Nuclear Hormone Receptor family): marker via orthology, IEA based on RXRA (Hsa)
- nhr-147 (Nuclear Hormone Receptor family): marker via orthology, IEA based on RXRA (Hsa)
- nhr-148 (Nuclear Hormone Receptor family): marker via orthology, IEA based on RXRA (Hsa)
- nhr-149 (NR LBD domain-containing protein;Nuclear Hormone Receptor family): marker via orthology, IEA based on RXRA (Hsa)
- nhr-152 (Nuclear Hormone Receptor family): marker via orthology, IEA based on RXRA (Hsa)
- nhr-154 (Nuclear hormone receptor family member nhr-154): marker via orthology, IEA based on RXRA (Hsa)
- nhr-168 (Nuclear Hormone Receptor family): marker via orthology, IEA based on RXRA (Hsa)
- nhr-173 (Nuclear receptor): marker via orthology, IEA based on RXRA (Hsa)
- nhr-206 (Nuclear receptor): marker via orthology, IEA based on RXRA (Hsa)
- nhr-207 (Nuclear receptor): marker via orthology, IEA based on RXRA (Hsa)
- nhr-208 (Nuclear Hormone Receptor family): marker via orthology, IEA based on RXRA (Hsa)
- nhr-209 (Nuclear hormone receptor family member nhr-209): marker via orthology, IEA based on RXRA (Hsa)
- nhr-221 (Nuclear Hormone Receptor family): marker via orthology, IEA based on RXRA (Hsa)
- nhr-36 (Nuclear hormone receptor E75): marker via orthology, IEA based on RXRA (Hsa)
- nhr-60 (Nuclear hormone receptor family member nhr-60): marker via orthology, IEA based on RXRA (Hsa)
- nhr-93 (Nuclear Hormone Receptor family): marker via orthology, IEA based on RXRA (Hsa)
- rme-2 (EGF-like domain-containing protein): marker via orthology, IEA based on EGF (Hsa)
- sex-1 (Steroid hormone receptor family member cnr14): marker via orthology, IEA based on PPARG (Hsa)
- sma-4 (Dwarfin sma-4;MH2 domain-containing protein): marker via orthology, IEA based on SMAD4 (Hsa)
- spat-3 (E3 ubiquitin-protein ligase RING2 homolog spat-3): marker via orthology, IEA based on RNF2 (Hsa)
- srp-8 (Serpin domain-containing protein): marker via orthology, IEA based on SERPINA1 (Hsa)
- toe-1 (HEAT repeat-containing protein 1 homolog): implicated via orthology, IEA based on HEATR1 (Hsa)
- try-1 (Peptidase S1 domain-containing protein): marker via orthology, IEA based on TMPRSS3 (Hsa)
- txdc-12.1 (Thioredoxin domain-containing protein): marker via orthology, IEA based on AGR2 (Hsa)
- txdc-12.2 (Thioredoxin domain-containing protein): marker via orthology, IEA based on AGR2 (Hsa)
- vab-3 (Paired box protein 6 homolog): marker via orthology, IEA based on PAX6 (Hsa)
- vhl-1 (von Hippel-Lindau tumor suppressor homolog): implicated via orthology, IEA based on VHL (Hsa)
- Y45G12C.3 (GST N-terminal domain-containing protein): implicated via orthology, IEA based on GSTP1 (Hsa) | marker via orthology, IEA based on GSTP1 (Hsa)
- Y46B2A.3 (Fibrinogen C-terminal domain-containing protein): implicated via orthology, IEA based on MUC1 (Hsa) | marker via orthology, IEA based on MUC1 (Hsa)
- zmp-5 (Peptidase metallopeptidase domain-containing protein): marker via orthology, IEA based on MMP2 (Hsa)

Further genes annotated to more specific terms (22):
aap-1 age-1 cye-1 daf-1 dep-1 F09B9.5 fubl-1 fubl-2 fubl-3 fubl-4 got-1.2 hsp-1 iff-1 iff-2 let-60 pld-1 rac-2 ral-1 sma-2 sma-6 spe-54 ZK1290.5
